3'-UTR-mediated mRNA stabilization (GO:0070935)
Rattus norvegicus, miEAA, GO Annotations indirect mature

microRNAs (2):
- rno-miR-141-3p
- rno-miR-21-5p
